Organism: Homo sapiens
Source: ChEA3 tissue library, fibroblast
Content: genes co-expressed with the factor in samples of this tissue

Co-expressed genes (300):
U2AF1L4, TRIM72, MARVELD3, LLNLF-187D8.1, ZNF268, CD226, DNASE1, ARID3A, BTBD7P1, SULT1A1, RP5-994D16.11, TRIM41, KLHL30, SPATA4, EFR3B, STRIP2, ZDHHC15, MOGAT3, LRRC37A, PDE11A, TIMM50, HIF3A, TNFRSF25, FBXL17, PPM1N,
C16orf54, TIPE1, SPATA17, BCDIN3D, RSKR, DPP6, ZNF578, ERBB3, ZNF333, PCDHB1, AMER3, MIA2, CACNA1A, CFAP157, CNR2, CNKSR2, SLITRK4, RSRC1, KIAA1210, MTHFD2P1, PGBD4, SCUBE1, DCUN1D3, GDPGP1, XKR4,
HMGN1P14, RP11-44M6.3, ZSWIM1, SLC26A4, LRRC4C, STK31, ZNF652, LANCL3, GPLD1, RAB12, RP11-334E6.2, ZNF320, ZNF891, ARHGEF26, AC000367.1, PPIL6, FAM184B, ADNP, METTL16, RP11-93O17.2, RHD, GPR35, PRCP, SHOX, KCNMB1,
LIPH, KCNJ3, ZNF280B, RP11-113I24.1, CCR4, PCDH17, RP11-503N18.5, HNRNPA1P54, SUZ12P1, USF1, EMX2, MPZL3, RGS9, SLC29A4, RBFOX3, CACNA1D, IL5RA, PER2, RP11-111M22.2, PTGIR, ZBTB20, CADPS, TTC39C, ZNF527, RBM22P2,
RP11-451G4.2, CELF4, SHROOM1, FGF8, TOX4, FGF12, CCNC, PLD5, UBTFL9, GPR85, HTATSF1P1, ZNF70, LTB4R, CCDC180, HOMER2, GRM3, PCDH9, FFAR2, SYT14, FMR1, GJD2, LYPD4, GRIN2A, TNFRSF13C, RP1-34L19.1,
SLC35F1, CACNA1E, SLC25A48, ELAVL3, FAM124A, HAUS5, PTAFR, SLC3A1, MIX23, SDC3, DAAM1, KXD1, DAW1, C10orf67, PPARA, SFI1, EYA1, ZNF506, ANKRD13D, ERCC4, STARD9, PIAS2, CD3G, PIGX, MYOG,
ZNF26, MS4A2, NOG, LMO3, RP11-43P5.1, TIAL1, ZNF100, RP11-473P24.2, ZNF66, MDGA2, ZNG1E, ZC2HC1C, FGF18, EFCAB11, HNRNPA1P40, KCNJ15, SLITRK5, GPATCH2, COMMD4, CDKL1, GPALPP1, RNF122, ZNF546, RPS3AP46, ACSF3,
STAG2, ZNF570, MYH7B, SPINT2, H2BC26, RAD52, ITPRIPL1, KLLN, FILIP1, MRPS23, RRN3P3, MS4A10, BPNT1, KLHL33, AC091493.1, RP11-38O23.4, HDHD3, DR1, ITGAX, MON1B, TRPM4, PCNX2, ADH6, EMP2, CADM2,
PRRT2, FAM234B, RP4-569D19.5, SERAC1, FAM110B, CRPPA, VAMP2, GCNT3, DNMT3A, PDGFA, PAK3, RNASEH2B, SRCIN1, ZNF483, CHST6, NEUROD1, ICA1L, PDZD7, BTBD9, PAX1, ABCD4, SLC36A2, NEK5, RAD51C, AC083899.1,
NIFKP4, ALG14, CARD8, HLA-DQA1, OR7E126P, MMACHC, LGI1, RAB2B, RPGRIP1, KHDRBS2, ANKS1B, FADS3, CASZ1, GCM1, CEBPZOS, SCYL3, FBXO48, ZYG11A, KSR2, TNRC6B, WNT3, KBTBD7, CTD-2299E8.1, RIPOR2, NPAS3,
BTN3A2, METTL2A, DENND4A, SRSF4, PAX5, DCLRE1C, SIX3, GPR83, COL19A1, PLEKHA3, MACC1, ZNF414, MIR1915HG, SRGAP2B, SCN2B, NOX4, GABBR2, CD47, ZBTB25, CAMK2B, NOCT, MAFF, TMEM68, SH2D3A, TTC7B,
RND2, HOOK2, TRIM38, SP110, CT55, POU2F3, CCNL1, RREB1, NMD3, CEP152, CELF5, MGAT4C, SAMD12, STXBP4, PRKN, TNIP3, ZNF200, ELAPOR1, SLC30A7, RBM23, TMEM144, CSMD1, MEIOC, CHST5, EEF1A1P31

Transcription factor: ZNF397 (zinc finger protein 397)
